microRNA set: UGAAAAG
Species: Sus scrofa
Database: miEAA, miRBase Seed family mature

microRNAs (1):
ssc-miR-9859-3p
